# high-affinity potassium ion transmembrane transporter activity

Organism: Aspergillus nidulans FGSC A4
Source: Gene Ontology annotations
Aspect: molecular function
Evidence codes: IBA biological aspect of ancestor

Enables the transfer of potassium ions from one side of a membrane to the other. In high-affinity transport the transporter is able to bind the solute even if it is only present at very low concentrations.

Genes annotated directly (3):
- ANIA_05636 (protein trkA): enables, IBA
- ANIA_08029 (protein trkB): enables, IBA
- ANIA_10136 (putative potassium transporter): enables, IBA

Identifier: GO:0140107
Parent terms: is a potassium ion transmembrane transporter activity
